Set: HP_ABNORMAL_URINE_PHOSPHATE_CONCENTRATION
Species: Homo sapiens
Database: MSigDB 2026.2.Hs, Human Phenotype Ontology
Description: Abnormal urine phosphate concentration. An abnormal phosphate concentration in the urine. [HPO_CONTRIBUTOR:Eurenomics_ewuehl]
Exact source: HP:0012599

Members (41):
ABCC6, ALDOB, ATP7B, CASR, CDC73, CLCN5, COA8, COX10, COX15, COX6B1, CTNS, CYP27B1, DMP1, EHHADH, ENPP1, FAM20A, FASTKD2, FGF23, GATM, GCM2, GNAS, HNF4A, HRAS, INPPL1, KRAS,
MEN1, MT-TN, MT-TS1, NDUFAF6, NHERF1, NRAS, OCRL, PHEX, PTH1R, SCO1, SCO2, SLC2A2, SLC34A1, SLC34A3, SURF1, TACO1
